CatSper complex
Rattus norvegicus, Gene Ontology annotations

A sperm-specific voltage-gated calcium channel that controls the intracellular calcium ion concentration and, thereby, the swimming behavior of sperm. Consists of a heteromeric tetramer surrounding a calcium ion- selective pore. May also contain additional auxiliary subunits.

Identifier: GO:0036128
Synonyms: CATSPER channel; CatSper channel complex
Parent terms: is a voltage-gated calcium channel complex
Aspect: cellular component
Evidence codes: IBA biological aspect of ancestor; IEA electronic annotation; ISO sequence orthology; ISS sequence or structural similarity

Genes annotated directly (14):
- Catsperg (catsper channel auxiliary subunit gamma): part of, IEA; IBA
- Hspa2 (heat shock protein family A (Hsp70) member 2): part of, ISS; IEA; ISO
- Catsper2 (cation channel, sperm associated 2): part of, IEA; ISS; IBA; ISO
- Catspert (catsper channel auxiliary subunit tau): part of, ISO
- Slco6c1 (solute carrier organic anion transporter family, member 6c1): part of, ISO
- Catsperz (catsper channel auxiliary subunit zeta): part of, IEA; ISO
- Catsperd (catsper channel auxiliary subunit delta): part of, IEA; ISS; IBA; ISO
- Catsper1 (cation channel, sperm associated 1): part of, IEA; IBA; ISO
- Catspere (catsper channel auxiliary subunit epsilon): part of, IEA
- Catsper4 (cation channel, sperm associated 4): part of, IEA; IBA; ISO
- Catsperb (catsper channel auxiliary subunit beta): part of, IEA; IBA; ISO
- Catsper3 (cation channel, sperm associated 3): part of, IBA; IEA; ISO
- Efcab9 (EF-hand calcium binding domain 9): part of, IEA; ISO
- Catsperh (catsper channel auxiliary subunit eta): part of, IEA; ISO
